Organism: Homo sapiens
Source: MSigDB 2026.2.Hs, GO biological process

Members (11):
UPP1 LINC03106 DPYS NT5C3A UPB1 DUT DPYD DCTD UPP2 NT5C NT5M

Set: GOBP_DUMP_METABOLIC_PROCESS
dUMP metabolic process
Exact source: GO:0046078
